# positive regulation of fibroblast migration (GO:0010763)

Organism: Homo sapiens
Source: miEAA, GO Annotations indirect mature

microRNAs (260):
hsa-miR-5003-5p hsa-miR-1-3p hsa-miR-106b-5p hsa-miR-4450 hsa-miR-6817-3p hsa-miR-6883-3p hsa-miR-520d-3p hsa-miR-27b-3p hsa-miR-569 hsa-miR-4302 hsa-miR-4521 hsa-miR-302a-5p hsa-miR-541-5p hsa-miR-192-5p hsa-miR-455-3p hsa-miR-766-5p hsa-miR-30a-3p hsa-miR-3163 hsa-miR-4474-5p hsa-miR-1183 hsa-miR-218-5p hsa-miR-6511a-5p hsa-miR-484 hsa-miR-29b-1-5p hsa-miR-20b-5p
hsa-miR-342-3p hsa-miR-320c hsa-miR-155-5p hsa-miR-520c-3p hsa-miR-24-3p hsa-miR-215-5p hsa-miR-31-5p hsa-miR-149-5p hsa-miR-130b-3p hsa-miR-4500 hsa-miR-4452 hsa-miR-6738-5p hsa-miR-132-3p hsa-miR-297 hsa-miR-520f-5p hsa-miR-4458 hsa-miR-574-3p hsa-miR-1827 hsa-miR-6859-5p hsa-miR-520a-3p hsa-miR-675-5p hsa-miR-2114-5p hsa-miR-324-3p hsa-miR-509-3-5p hsa-miR-4513
hsa-miR-6756-3p hsa-miR-1249-5p hsa-miR-377-5p hsa-miR-3665 hsa-miR-221-5p hsa-miR-134-5p hsa-miR-6782-5p hsa-miR-4687-5p hsa-miR-1256 hsa-miR-3529-3p hsa-miR-4495 hsa-miR-3152-3p hsa-miR-548az-3p hsa-miR-198 hsa-miR-4796-3p hsa-miR-25-3p hsa-miR-124-3p hsa-miR-19b-3p hsa-miR-4528 hsa-miR-3149 hsa-miR-1252-3p hsa-miR-6759-3p hsa-miR-520e-3p hsa-miR-4418 hsa-miR-3910
hsa-miR-93-3p hsa-miR-146a-5p hsa-miR-645 hsa-miR-6857-3p hsa-miR-5582-3p hsa-miR-6515-5p hsa-miR-6516-5p hsa-miR-5588-5p hsa-miR-567 hsa-miR-6825-5p hsa-miR-519a-3p hsa-miR-633 hsa-miR-19a-3p hsa-miR-657 hsa-miR-3616-5p hsa-miR-491-5p hsa-miR-92a-2-5p hsa-miR-4270 hsa-miR-4697-3p hsa-miR-143-3p hsa-miR-211-5p hsa-miR-7847-3p hsa-miR-573 hsa-miR-380-3p hsa-miR-6792-3p
hsa-miR-411-3p hsa-miR-6857-5p hsa-miR-526b-3p hsa-miR-410-3p hsa-miR-5194 hsa-miR-372-3p hsa-miR-590-5p hsa-miR-186-5p hsa-miR-4441 hsa-miR-17-5p hsa-miR-675-3p hsa-miR-21-5p hsa-miR-379-5p hsa-miR-92a-3p hsa-miR-744-5p hsa-miR-7-5p hsa-miR-548c-3p hsa-miR-4795-5p hsa-miR-548f-3p hsa-miR-943 hsa-miR-3919 hsa-miR-6777-5p hsa-miR-29c-3p hsa-miR-6889-5p hsa-miR-3916
hsa-let-7f-5p hsa-miR-6779-3p hsa-miR-5680 hsa-miR-548ah-5p hsa-let-7b-5p hsa-miR-8084 hsa-miR-18a-3p hsa-miR-4292 hsa-miR-4439 hsa-miR-373-3p hsa-miR-6766-5p hsa-miR-4642 hsa-miR-20a-5p hsa-miR-185-5p hsa-miR-487b-3p hsa-miR-6086 hsa-miR-3125 hsa-miR-580-5p hsa-miR-509-3p hsa-miR-1914-3p hsa-miR-7976 hsa-miR-29a-3p hsa-miR-543 hsa-miR-548t-5p hsa-miR-107
hsa-miR-520b-3p hsa-let-7e-5p hsa-miR-548g-3p hsa-miR-138-5p hsa-miR-5189-3p hsa-miR-144-3p hsa-miR-302e hsa-miR-193a-3p hsa-miR-3612 hsa-miR-29b-3p hsa-miR-3121-3p hsa-miR-4308 hsa-miR-6756-5p hsa-miR-223-3p hsa-miR-2467-3p hsa-miR-3127-5p hsa-miR-422a hsa-miR-4691-5p hsa-miR-454-5p hsa-let-7i-5p hsa-miR-4704-3p hsa-miR-1205 hsa-miR-302b-3p hsa-miR-6499-3p hsa-miR-7-2-3p
hsa-miR-7110-3p hsa-miR-302c-3p hsa-miR-182-5p hsa-miR-4537 hsa-miR-648 hsa-miR-23b-3p hsa-miR-2053 hsa-miR-93-5p hsa-miR-375-3p hsa-miR-9-3p hsa-miR-6797-5p hsa-miR-3622b-5p hsa-miR-3609 hsa-miR-548n hsa-miR-211-3p hsa-miR-548e-3p hsa-miR-106a-5p hsa-miR-4732-3p hsa-miR-4720-5p hsa-miR-3136-5p hsa-miR-302d-3p hsa-miR-4257 hsa-miR-548at-5p hsa-let-7g-5p hsa-miR-6826-3p
hsa-miR-379-3p hsa-miR-30a-5p hsa-miR-6895-3p hsa-miR-4493 hsa-miR-3928-3p hsa-let-7c-5p hsa-miR-15b-5p hsa-miR-7-1-3p hsa-miR-130a-3p hsa-miR-663a hsa-miR-183-3p hsa-miR-4637 hsa-miR-6791-5p hsa-miR-4655-5p hsa-let-7a-5p hsa-miR-205-5p hsa-miR-125a-3p hsa-miR-769-5p hsa-miR-892c-5p hsa-miR-519c-3p hsa-miR-6733-3p hsa-miR-618 hsa-miR-548az-5p hsa-miR-98-5p hsa-miR-4756-5p
hsa-miR-129-2-3p hsa-miR-183-5p hsa-miR-3065-5p hsa-miR-8073 hsa-miR-6855-3p hsa-miR-1910-3p hsa-miR-4739 hsa-miR-190a-3p hsa-miR-650 hsa-miR-6749-3p hsa-miR-8066 hsa-miR-129-1-3p hsa-miR-1910-5p hsa-miR-506-5p hsa-miR-1321 hsa-miR-3918 hsa-miR-122-5p hsa-miR-4276 hsa-miR-605-3p hsa-miR-202-3p hsa-miR-548a-3p hsa-miR-3185 hsa-miR-302a-3p hsa-miR-519b-3p hsa-let-7d-5p
hsa-miR-509-5p hsa-miR-519d-3p hsa-miR-6126 hsa-miR-135a-5p hsa-miR-548ar-3p hsa-miR-3119 hsa-miR-96-5p hsa-miR-4799-3p hsa-miR-6754-5p hsa-miR-6873-3p
